Organism: Mus musculus
Source: RegNetwork

Targets (275):
Lnx1 Neurod6 Grsf1 Mirlet7a-2 Hdlbp mmu-miR-1964-5p Nkx1-2 Pbx3 Inhba Wnt5a 5330413P13Rik Scn4b 4930544D05Rik mmu-miR-153-3p Fgf6 Stxbp5 Mir466q Rtp2 mmu-miR-490-5p Samd5 Phox2b Sort1 mmu-miR-153-5p 4930488B22Rik mmu-miR-338-5p
Fchsd1 Klf5 Grik3 Slc16a6 Mtus1 mmu-miR-217-3p Hoxaas3 Satb1 4933425B07Rik mmu-miR-155-3p Tomm7 Ptn Plch2 Mir6236 Mfsd2a Txndc16 Vegfa Clec14a Mir5116 Mir6377 mmu-miR-224-3p Pou3f2 Galnt14 Chm Cpne4
H3c13 mmu-miR-3076-5p Mir6341 mmu-miR-203-3p Dnm1l Pak3 Gbx2 Rbm4 Mir3098 mmu-miR-676-5p Rps27a Hoxd13 Myh3 Marchf4 mmu-miR-875-3p mmu-miR-3073b-5p Lrrc19 Tspan14 Sln Mir3473b Pappa2 Elac1 Srsf7 mmu-miR-1306-5p mmu-miR-139-5p
Myo1c Prss48 Sfn Mir3968 Hmx3 Gspt1 Mir1953 Mir5098 mmu-miR-6392-5p Eps8 Grhl3 Art1 Dnajc14 mmu-miR-1306-3p Myl6 mmu-miR-455-5p Alx3 Lmod2 mmu-miR-5627-5p mmu-miR-3073b-3p Fgf12 4930550C14Rik Cbfa2t2 Gm15417 Mir153
Bmi1 Mir599 Mir6391 Mir761 Myt1 Atf4 Enox1 Mir6378 Atl3 Frmd6 1500004A13Rik Tm4sf5 Evi5 mmu-miR-873a-5p mmu-miR-26a-5p Pcbp4 Mir882 mmu-miR-338-3p mmu-miR-1929-5p Klhdc7a Ubap2l Bahcc1 Myl6b mmu-miR-504-5p Pcdh8
mmu-miR-9-5p mmu-miR-504-3p Dram2 mmu-miR-139-3p Aamp Garin5a Tacc2 Ccdc120 Dennd1b Snrpa mmu-miR-3074-5p Ep300 A630072M18Rik Spata9 mmu-miR-203-5p Nfil3 mmu-miR-770-5p mmu-miR-10b-3p Mir6402 mmu-miR-224-5p Bcas3os1 Elmod3 Tob1 Mir6237 Mir2861
Dnajc22 Gm2518 mmu-miR-219-2-3p Mir100 Celf3 Mnt Il23a Emilin1 Cldn2 Sall1 mmu-miR-100-5p Slc39a1 1700009N14Rik Mir1906-1 Pipox Spag7 Ift43 mmu-miR-1964-3p Sox3 Gm16793 mmu-miR-3074-2-3p mmu-miR-692 Aamdc Sall3 mmu-miR-9-3p
Tcf7l2 Rgma Mir546 mmu-miR-1929-3p Fam227a Hnf1b Srek1ip1 B930092H01Rik mmu-miR-219-5p Rufy3 Morc2a Lmo4 mmu-miR-6392-3p Col25a1 Dio3 mmu-miR-26a-2-3p Psme4 2410004I01Rik mmu-miR-155-5p mmu-miR-196a-5p Tkfc Mir770 mmu-miR-196a-1-3p Sh2d5 Tle3
Ap1g2 Mir719 Top2a Mir2139 Idh3a Mfsd6 Arpp21 Dctn3 Mir6405 Gpc3 Mir1951 Slc26a7 Elmo3 mmu-miR-217-5p Pappa Igsf1 mmu-let-7a-2-3p Cdk5rap2 Nnat mmu-miR-676-3p Prdx6 Mir327 Evx2 Mir5103 Tut1
Adnp Epc2 Col12a1 Tjp2 Grk6 Plekhg3 mmu-miR-5627-3p mmu-miR-490-3p Sox1 Mir6376 Mir28c mmu-miR-7a-5p Oxnad1 mmu-miR-7a-1-3p Mir1895 Traf3ip2 Pcdh11x Tmem123 Scrt1 Npc2 mmu-miR-873a-3p Cnr1 Mir3960 mmu-miR-875-5p mmu-miR-100-3p
Rmi1 Hoxc6 Tmem256 Mir1945 Cacna2d2 4930467D21Rik Mybl2 Nmnat3 mmu-let-7a-5p Zswim6 mmu-miR-3076-3p mmu-miR-770-3p Clvs2 Rspry1 Vps13d Klf14 Mir690 mmu-miR-10b-5p Lrrk1 mmu-miR-455-3p Cdh3 Htra4 2810433D01Rik Dbx2 Tnrc18

Regulator: Hoxa3 (homeobox A3)
